Organism: Homo sapiens
Source: Harmonizome dataset CCLE Cell Line Gene Mutation Profiles
Set type: cell line
Association: gene-cell line associations by mutation of gene in cell line
Measurement: gene mutation by hybrid capture sequencing

Genes (112):
ABL2, ADAM18, ADAM28, ADGRG4, AKAP12, ALK, ALPK1, ALPK2, ALS2, ASPH, ASTN1, ATRX, AURKC, BCL11A, BMP4, BRD3, BRF2, CACNB2, CDC42BPG, CDK12, CDX2, CEP43, CHIC2, CLTCL1, CNTN6,
CREB3L2, CSPP1, CUBN, DCLK3, DDR1, DGKB, DLL1, DYRK1A, DYRK3, EDN1, EPHA3, EPHA6, EPHA7, ERCC4, ETV1, FANCE, FGFR3, FLI1, FLNC, FN1, FOXP1, GRIA3, GUCY2C, HNF1A, HSP90B1,
ILK, ITPR2, KAT6B, KLK7, KMT2C, LRP2, MAML3, MAP2K1, MAP3K14, MAP3K7, MMP9, MSH2, MSH6, MYLK, NAV3, NCAM1, NEK3, NFKB1, NPM1, NPRL2, NR1H2, NRAS, NUP133, NUP98, OLFM4,
PAX3, PDE4DIP, PDK4, PGR, PHKG2, PIK3C2B, PIK3C2G, PIKFYVE, PKHD1, PRKDC, RGL2, RIMS2, ROBO2, RPN1, RPS6KA5, RPS6KB1, RPS6KL1, SLC22A15, SLC22A3, SMAD7, SPTAN1, SRPK1, STK25, STK31, STRADA,
TACC3, TAOK2, TEC, TLK1, TMEM123, TP53, TRIM36, TRIM67, TRPS1, TTN, UBE3B, VEGFC

Set: TYKNU
